Cell type: Non-classical monocyte, Bronchial vessel
Species: Homo sapiens
Database: CellMarker 2.0
Cell Ontology: CL:0000875
Papers: A molecular cell atlas of the human lung from single-cell RNA sequencing. Nature 2020 (PMID 33208946)
Tissue: Bronchial vessel
Condition: normal

Marker genes (1):
- FCGR3A (Fc gamma receptor IIIa): reported as CD16; experiment (PMID 33208946)
